CEFOTAXIME SODIUM SALT
Homo sapiens, DSigDB

Evidence: approved drug, ChEMBL activity

Targets (10):
- APEX1 (apurinic/apyrimidinic endodeoxyribonuclease 1): Potency 2238.7 nM
- RECQL (RecQ like helicase): Potency 10000.0 nM
- POLB (DNA polymerase beta): Potency 25118.9 nM
- MPHOSPH8 (M-phase phosphoprotein 8): Potency 56234.1 nM
- POLH (DNA polymerase eta): Potency 28183.8 nM; Potency 19952.6 nM
- POLI (DNA polymerase iota): Potency 11220.2 nM; Potency 17782.8 nM; Potency 19952.6 nM
- EHMT2 (euchromatic histone lysine methyltransferase 2): Potency 44668.4 nM
- TDP1 (tyrosyl-DNA phosphodiesterase 1): Potency 7943.3 nM; Potency 19952.6 nM; Potency 10000.0 nM
- KDM4A (lysine demethylase 4A): Potency 79432.8 nM; Potency 56234.1 nM
- POLK (DNA polymerase kappa): Potency 35481.3 nM; Potency 39810.7 nM; Potency 79432.8 nM
